Organism: Homo sapiens
Source: DSigDB
Evidence: approved drug, ChEMBL activity

Targets (1):
- NFE2L2 (NFE2 like bZIP transcription factor 2): Potency 11.6 nM

Compound: halcinonide
